# absent ethmoturbinates

Organism: Mus musculus
Source: Mouse Genome Informatics, Mammalian Phenotype annotations of single-gene genotypes

absence of the conchae of the ethmoid bone which normally occupy the caudal part of the nasal fossae and form the lateral and superior portions of the turbinate bones in mammals

Genes whose perturbation gives this phenotype (1):
- Gsc (goosecoid homeobox): Gsc<tm1Pgr>/Gsc<tm1Pgr> PMID:7555718

Identifier: MP:0030059
Synonyms: absent ethmoturbinals
Parent terms: is a abnormal ethmoturbinate morphology; is a decreased facial bone number
